# ZSCAN5B (zinc finger and SCAN domain containing 5B)

Organism: Homo sapiens
Source: ChEA3 tissue library, lymphatic
Content: genes co-expressed with the factor in samples of this tissue

Co-expressed genes (300):
CT45A3, RP1-20I3.3, MC4R, ATP8A2P1, DUSP8P2, AC013403.13, TCF24, CTNNA2, MTCL1P1, RP11-122L4.2, CT45A5, DMP1, CT45A10, FAM163B, MGARP, PES1P2, ROBO2, RP11-680E19.2, TBL1YP1, PTPN5, DCAF13P1, RP11-1137G4.4, MGAT2P2, CCL17, CTAG2,
SLC10A3, ENTREP2, GNG8, MOB3C, CTSLP2, CA10, AICDA, IL13RA2, PSKH2, MGAT2P1, MACROD2, HRH3, DUSP8P1, CTB-52I2.3, SMCP, SERPINB10, BARX2, VN1R53P, FBP2, RP11-64C12.3, LCE1E, DUX4L27, TSPAN11, FRMPD3, TARS2,
TMEM132B, TBC1D3P1, ALOX15, BRINP3, SCN4A, TEX29, COL24A1, TMPRSS11A, LRGUK, OVOS2P, PCDH15, ACTL8, KREMEN2, HOXC11, LCE1C, IGHV1-12, HOMER2P2, RP11-1137G4.5, ESPNL, CTPS2, UTP3, FCER2, AGAP9, GNA12, FABP6,
ADAM2, RASL10A, MAGEA4, COL26A1, CT45A1, AF277315.13, HOXC4, RAB15, PSMC1P5, SNX8, FTLP15, SDR16C5, UBL4A, RP11-766F14.2, CCDC54, MAGEB6, AMH, PTPRT, CTD-2342I9.1, RP11-532L16.1, TBC1D3P2, RP11-252A24.8, TAS2R2, RP11-468N14.1, RP11-44F21.4,
ERICH2, RP11-20D14.4, BPNT1, PRKRIP1, RP11-83M16.3, MYADML2, RP11-399L7.3, GSTM2, ADAP1, DNAJC5B, LIX1, TBCD, RP13-585F24.1, RPS18P13, RP11-563H6.1, WEE1, GAL3ST2, ALG1L8P, CDRT15P2, RELL2, DEF8, GOLGA6L7, AC008694.2, DNM1P49, UGT2B29P,
RSPH6A, DENND6B, ABCD1, PPY2P, LSM8, SH2B2, PPIAL4C, LHFPL3, ENAM, SDCCAG8, LCE1A, COX6CP2, LAGE3, MAP3K7CL, CTD-2318O12.1, TBC1D13, IGLVIVOR22-1, ASIC3, ENPP3, HLA-DRB5, TNFRSF8, KPRP, AKT1S1, MKNK1, RP11-434D2.9,
CTA-313A17.2, KIAA1549L, RP11-366M4.12, RP11-366M4.8, IL4R, RP11-269M20.2, AC090954.5, RAB35, VCX3A, USP2, NPIPB11, GRHPR, RPSAP22, SNX29P2, RP11-325K19.2, TEX14, RP11-120K18.3, TBC1D3E, RP11-811O14.1, RP11-345J4.6, CGB2, TOR3A, RP11-259G18.1, TNFRSF17, SHD,
CTD-3088G3.4, VN1R9P, EXOSC2, RP11-83M16.4, CR392000.1, UQCRH, TBX10, UTS2R, MAGEA9B, MGAT3, RPS3AP42, SNAPC4, ISYNA1, LCE1B, ANKRD30A, SAMM50, SEC61G, ADAMTS13, RP11-726G23.10, CBX1P3, SLC38A5, EFCAB9, AC007326.1, NR6A1, CENPV,
PGK2, RBMY2JP, CT45A9, RP11-231C14.5, FBXO41, WNK2, RUMY4, TTLL3, SAMSN1, RP11-609L3.1, PRAME, LAMB3, RP11-551L14.7, RP11-626A5.2, RP3-347M6.2, SRPK2, PYCR2, RP11-815J4.5, CLCN5, CHIA, PLK5, IGKV2-29, AC004854.5, CDRT15L2, RTP1,
AC016577.1, TRIM42, POP1, LAMB4, RP11-22B23.2, RPS3AP6, TEX22, CYMP, INPP5J, TMBIM7P, KCNJ1, NAA10, NLRP11, LRWD1, MYCLP1, FTLP12, YJEFN3, DAP3, RUMY1, PDE9A, SLITRK6, TAS1R3, RP11-1070B7.2, EIF1P6, FAM3A,
STAG3, UTP14A, MDH1, LAT2, CLIC6, RTL9, TSPYL6, COL9A2, RP1-200G19.1, TBC1D17, MSLNL, CD40, RECQL5, SLC2A6, CCDC24, NSUN5P2, RP11-293B20.2, ZNF511, GGT4P, CTD-2521M24.13, BATF3, RP11-215D10.1, BZW2, GSTM4, RP11-428G5.1,
SPATC1L, SLC25A5, RP11-640I15.2, RP11-726G1.1, NTMT2, RBMY1E, BBLN, AC005786.3, MYL5, KNCN, RP1-321E8.5, IGLJ1, SMKR1, DIPK1A, MUCL3, MYO3B, SHANK1, MNX1, NOL4, DAP3P1, GBA1LP, RSPH1, POLD2, KCNK9, TRABD
